# PHA granule

Organism: Homo sapiens
Source: Enrichr library Jensen COMPARTMENTS
Set type: proteins located in a subcellular compartment
Resource: http://compartments.jensenlab.org/

Genes (42):
ALK, BATF2, AKR1B1, GLI3, DECR1, ACSL1, GNA11, MT-CO3, CD276, ACSL6, PRDX6, ASZ1, LBR, TCF20, SCGB1D2, TMPRSS15, PHB1, CLPB, SARS1, GSTM1, HABP2, ACAA2, ATRX, CGA, SARS2,
BRD3, H1-0, SNRPA, ACAN, DAND5, PHAX, ACAA1, ACSL5, IPO5, FDXR, SDHA, ETFB, MOG, CMPK2, SCNN1G, ANP32A, MFGE8
